# PMC9630632-Table1.XLSX-diff Exp genes-Group 2 Vs 3 AND Group 1 Vs 3 NOT Group 1 Vs 2 NR4A2

Organism: Homo sapiens
Source: Enrichr library Rummagene transcription factors
Set type: gene sets mined from supplementary tables of open-access papers
Resource: https://rummagene.com/

Genes (53):
S100A7, PHF21B, CYP2A13, NDST4, SNAP25, CLCA2, CSTL1, GPR26, NSG2, RUNDC3A, LORICRIN, CLVS2, GRIA1, S100A7A, CSMD3, SLC8A2, INSM1, PEX5L, ACTL6B, LRTM2, PCSK1, ANK1, CYP2A7, CGA, AMER3,
SLIT1, CELF3, CYP2A6, XKR7, FCRLB, CHRNB2, TRH, NTS, ZDHHC22, CHGA, CHGB, S100A7P3, KCNC1, SEZ6, UNC13A, SEZ6L, NELL1, SLC4A10, FAM135B, MUC2, KCNJ3, MYT1, ASCL1, SYP, CHRNA9,
CPLX2, VTN, SVOP

Study: PMC9630632
